Phenotype: abnormal olfactory bulb development
Species: Mus musculus
Database: Mouse Genome Informatics, Mammalian Phenotype annotations of single-gene genotypes
Description: abnormality in the progression of the formation of the olfactory bulb
Identifier: MP:0002739
Parent terms: is a abnormal olfactory bulb morphology; is a abnormal brain development
Child terms with annotated genes: abnormal rostral migratory stream morphology (15)

Genes whose perturbation gives this phenotype (20):
- Casp3 (caspase 3): Casp3<tm1Dsp>/Casp3<tm1Dsp> PMID:15156583
- Ccdc88a (coiled coil domain containing 88A): Ccdc88a<tm1Mat>/Ccdc88a<tm1Mat> PMID:21632933; Ccdc88a<tm3.1Mat>/Ccdc88a<tm3.1Mat> PMID:21632933
- Cdk5 (cyclin dependent kinase 5): Cdk5<tm1Kul>/Cdk5<tm1Kul> PMID:11517264
- Cdk5r1 (cyclin dependent kinase 5, regulatory subunit 1): Cdk5r1<tm1Lht>/Cdk5r1<tm1Lht> PMID:9010203
- Dlx2 (distal-less homeobox 2): Dlx2<tm1Jlr>/Dlx2<tm1Jlr> PMID:7590232
- Fezf1 (Fez family zinc finger 1): Fezf1<tm1Hibi>/Fezf1<tm1Hibi> PMID:16540508
- Foxj1 (forkhead box J1): Foxj1<tm1Slb>/Foxj1<tm1Slb> PMID:19906869
- Or10a4 (olfactory receptor family 10 subfamily A member 4): Or10a4<tm2(Or7a40)Mom>/Or10a4<+> PMID:8929536
- Or51e2 (olfactory receptor family 51 subfamily E member 2): Or51e2<tm1Mom>/? PMID:19186165
- Or55b10 (olfactory receptor family 55 subfamily B member 10): Or55b10<tm4Mom>/? PMID:19186165
- Or8a1b (olfactory receptor family 8 subfamily A member 1B): Or8a1b<tm2Mom>/Or8a1b<tm2Mom> PMID:15186782
- Plxnb2 (plexin B2): Plxnb2<tm1Rkun>/Plxnb2<tm1Rkun> PMID:17554007
- Prokr2 (prokineticin receptor 2): Prokr2<tm1Api>/Prokr2<tm1Api> PMID:16537498
- Pten (phosphatase and tensin homolog): Pten<tm1.1Yxy>/Pten<tm1.1Yxy> PMID:31291551
- Rtp1 (receptor transporter protein 1): Rtp1<tm1.1Hmat>/Rtp1<tm1.1Hmat>
- Tbr1 (T-box brain transcription factor 1): Tbr1<tm1Jlr>/Tbr1<tm1Jlr> PMID:9883721
- Tdo2 (tryptophan 2,3-dioxygenase): Tdo2<tm1Tnak>/Tdo2<tm1Tnak> PMID:19323847
- Tfap2e (transcription factor AP-2, epsilon): Tfap2e<tm1.1(cre)Will>/Tfap2e<tm1.1(cre)Will> PMID:19580868; Tfap2e<tm1(cre)Will>/Tfap2e<tm1(cre)Will> PMID:19580868
- Vax1 (ventral anterior homeobox 1): Vax1<tm1Grl>/Vax1<tm1Grl> PMID:15590934
- Wdr11 (WD repeat domain 11): Wdr11<Gt(Ayu21-KBW205)Imeg>/Wdr11<Gt(Ayu21-KBW205)Imeg> PMID:29263200

Further genes annotated to more specific terms (11):
Cckar, Dab1, Dcx, Dlx5, Id2, Lrp8, Npy1r, Npy2r, Olig3, Prok2, Reln
